Gene group: Sperm-specific dynein intermediate chains (SDIC)
Species: Drosophila melanogaster
Database: FlyBase gene groups
Identifier: FBgg0000389
Parent terms: subgroup of Dynein intermediate chains (DYN-IC)

Members (7):
Sdic1, Sdic2, Sdic3, Sdic4, SdicA, SdicB, SdicC
